Anopheles stephensi: curated Gene Ontology annotations
Source: UniProt-GOA
Evidence codes: IDA direct assay; IPI physical interaction

hematophagy (biological process, GO:0140106)
- Q95V94 (Short form salivary protein D7R1): involved in, IDA PMID:12011093

venom-mediated vasodilation by activation of bradykinin receptor signaling pathway (biological process, GO:0140162)
- Q95V94: involved in, IDA (part of hematophagy) PMID:12011093

protein binding (molecular function, GO:0005515)
- Q95V94: enables, IPI with UniProtKB:P00748 PMID:17645545; enables, IPI with UniProtKB:P01042 PMID:17645545; enables, IPI with UniProtKB:P00748 PMID:12011093

protein sequestering activity (molecular function, GO:0140311)
- Q95V94: enables, IDA (has input UniProtKB:P01042) PMID:12011093; enables, IDA (has input UniProtKB:P00748) PMID:12011093
